Set: UXT
Species: Homo sapiens
Database: Enrichr library BioPlex 2017
Set type: proteins that physically interact with the named protein or belong to its complex
Resource: http://bioplex.hms.harvard.edu/

Genes (25):
POLR3E POLR3D POLR2E PIH1D1 RPAP3 PPP1CC POLR2A RPAP2 RUVBL1 POLR1A DNAAF10 PFDN2 PPP1CA TRPS1 GPN3 UBB POLR2I PFDN6 SUPT6H POLR3B ASB7 POLR3A PDRG1 RUVBL2 URI1
